Phenotype: impaired neutrophil recruitment
Species: Mus musculus
Database: Mouse Genome Informatics, Mammalian Phenotype annotations of single-gene genotypes
Description: reduced diffusion or accumulation of neutrophils in tissues or cells in response to a wide variety of substances released at the sites of inflammatory reactions
Identifier: MP:0008719
Parent terms: is a abnormal neutrophil physiology

Genes whose perturbation gives this phenotype (48):
- Chi3l1 (chitinase 3 like 1): Chi3l1<tm1Eli>/Chi3l1<tm1Eli> PMID:19414556
- Pik3r5 (phosphoinositide-3-kinase regulatory subunit 5): Pik3r5<tm1Lste>/Pik3r5<tm1Lste> PMID:17041586
- Rasgrp2 (RAS, guanyl releasing protein 2): Rasgrp2<tm1Amg>/Rasgrp2<tm1Amg> PMID:17492052
- Il17ra (interleukin 17 receptor A): Il17ra<tm1Koll>/Il17ra<tm1Koll> PMID:11514607; Il17ra<tm1Koll>/Il17ra<tm1Koll> PMID:18411338
- Sele (selectin, endothelial cell): Sele<tm2Hyn>/Sele<tm2Hyn> PMID:10500197
- Alox5ap (arachidonate 5-lipoxygenase activating protein): Alox5ap<tm1Bhk>/Alox5ap<tm1Bhk> PMID:9091580
- Il6 (interleukin 6): Il6<tm1Poli>/Il6<tm1Poli> PMID:11208530
- Ccr1 (C-C motif chemokine receptor 1): Ccr1<tm1Cge>/Ccr1<tm1Cge> PMID:9329966
- Fut7 (fucosyltransferase 7): Fut7<tm1Jbl>/Fut7<tm1Jbl> PMID:8752218; Fut7<tm1Jbl>/Fut7<tm1Jbl> PMID:11485743
- Traf3ip2 (TRAF3 interacting protein 2): Traf3ip2<tm1Sbn>/Traf3ip2<tm1Sbn> PMID:19155511
- Itgb2 (integrin beta 2): Itgb2<tm2Bay>/Itgb2<tm2Bay> PMID:10228023
- Fcgr3 (Fc receptor, IgG, low affinity III): Fcgr3<tm1Jsv>/Fcgr3<tm1Jsv> PMID:11420040
- Pde4b (phosphodiesterase 4B, cAMP specific): Pde4b<tm1Mct>/Pde4b<tm1Mct> PMID:15585880
- Cxcr2 (C-X-C motif chemokine receptor 2): Cxcr2<tm1Mwm>/Cxcr2<+> PMID:10951241; Cxcr2<tm1Mwm>/Cxcr2<tm1Mwm> PMID:10951241
- Rock1 (Rho-associated coiled-coil containing protein kinase 1): Rock1<tm1Liao>/Rock1<+> PMID:18414683
- Prex1 (phosphatidylinositol-3,4,5-trisphosphate-dependent Rac exchange factor 1): Prex1<tm1Hcew>/Prex1<tm1Hcew> PMID:16243035
- Ly96 (lymphocyte antigen 96): Ly96<tm1Kmiy>/Ly96<tm1Kmiy> PMID:15369778
- Ptn (pleiotrophin): Ptn<tm1Tmu>/Ptn<tm1Tmu> PMID:15482347
- Cmklr1 (chemerin chemokine-like receptor 1): Cmklr1<tm1Drg>/Cmklr1<tm1Drg> PMID:18391062
- St3gal6 (ST3 beta-galactoside alpha-2,3-sialyltransferase 6): St3gal6<tm1.1Jxm>/St3gal6<tm1.1Jxm> PMID:22700726
- Selp (selectin, platelet): Selp<tm1Hyn>/Selp<tm1Hyn> PMID:7688665; Selp<tm2Hyn>/Selp<tm2Hyn> PMID:9817767; Selp<tm1Hyn>/Selp<tm1Hyn> PMID:10500197
- Alox5 (arachidonate 5-lipoxygenase): Alox5<tm1Bhk>/Alox5<tm1Bhk> PMID:7809134
- Pde4d (phosphodiesterase 4D, cAMP specific): Pde4d<tm1Mct>/Pde4d<tm1Mct> PMID:15585880
- Cd69 (CD69 antigen): Cd69<tm1Naka>/Cd69<tm1Naka> PMID:12882836
- Icam1 (intercellular adhesion molecule 1): Icam1<tm1Bay>/Icam1<tm1Bay> PMID:10228023
- 1700016L21Rik (RIKEN cDNA 1700016L21 gene): 1700016L21Rik<Tg(Itgax-HBEGF/EGFP)57Lan>/0 PMID:22367054
- Cav1 (caveolin 1, caveolae protein): Cav1<tm1Mls>/Cav1<tm1Mls> PMID:16982844
- Mmp28 (matrix metallopeptidase 28 (epilysin)): Mmp28<tm1Mani>/Mmp28<tm1Mani> PMID:19265166
- Cd47 (CD47 antigen (Rh-related antigen, integrin-associated signal transducer)): Cd47<tm1Fpl>/Cd47<tm1Fpl> PMID:19233173
- Pik3cg (phosphatidylinositol-4,5-bisphosphate 3-kinase catalytic subunit gamma): Pik3cg<tm1Ehi>/Pik3cg<tm1Ehi> PMID:15294162; Pik3cg<tm1Pngr>/Pik3cg<tm1Pngr> PMID:10669416; Pik3cg<tm1Wym>/Pik3cg<tm1Wym> PMID:10669418; 2 more
- Il13 (interleukin 13): Il13<tm2Anjm>/Il13<tm2Anjm> PMID:12540780
- Gbp5 (guanylate binding protein 5): Gbp5<tm1Tigm>/Gbp5<tm1Tigm> PMID:22461501
- C5ar1 (complement component 5a receptor 1): C5ar1<tm1Cge>/C5ar1<tm1Cge> PMID:8779720
- Ctsc (cathepsin C): Ctsc<tm1Ley>/Ctsc<tm1Ley> PMID:18292580
- Elane (elastase, neutrophil expressed): Elane<tm1(cre)Roes>/Elane<tm1(cre)Roes> PMID:18568075
- Sell (selectin, lymphocyte): Sell<tm2Hyn>/Sell<tm2Hyn> PMID:10500197
- Gsn (gelsolin): Gsn<tm1Djk>/Gsn<tm1Djk> PMID:7720072
- Kit (Kit proto-oncogene receptor tyrosine kinase): Kit<W>/Kit<W-v> PMID:12817015
- B4galt1 (UDP-Gal:betaGlcNAc beta 1,4- galactosyltransferase, polypeptide 1): B4galt1<tm1Yiw>/B4galt1<tm1Yiw> PMID:15039218
- Flot1 (flotillin 1): Flot1<tm1.1Arte>/Flot1<tm1.1Arte> PMID:21059848
- Ticam1 (TIR domain containing adaptor molecule 1): Ticam1<tm1Aki>/Ticam1<tm1Aki> PMID:17312165
- Il36g (interleukin 36G): Il36g<tm1Lex>/Il36g<tm1Lex> PMID:31578266
- Adora3 (adenosine A3 receptor): Adora3<tm1Jbsn>/Adora3<tm1Jbsn> PMID:12817015
- Lgals3 (lectin, galactose binding, soluble 3): Lgals3<tm1Poi>/Lgals3<tm1Poi> PMID:18202191
- C3ar1 (complement component 3a receptor 1): C3ar1<tm1Raw>/C3ar1<tm1Raw> PMID:12421977
- Cdh5 (cadherin 5): Cdh5<tm4(Cdh5/Fkbp,Ptprb/Mtor*)Dvst>/Cdh5<tm4(Cdh5/Fkbp,Ptprb/Mtor*)Dvst> PMID:22025303
- Cd44 (CD44 antigen): Cd44<tm2Kmz>/Cd44<tm2Kmz> PMID:16098130
- Trpm2 (transient receptor potential cation channel, subfamily M, member 2): Trpm2<tm1Yamo>/Trpm2<tm1Yamo> PMID:18542050
